Organism: Homo sapiens
Source: Enrichr library BioPlex 2017
Set type: proteins that physically interact with the named protein or belong to its complex
Resource: http://bioplex.hms.harvard.edu/

Genes (65):
ADGRV1 AKAP11 BRIX1 C1QBP CDC42BPA CELSR2 CENPU DKC1 FAT3 FAT4 FREM2 FTSJ3 GLYR1 GPRASP2 H1-1 H1-2 H1-3 HASPIN IFFO1 KIAA0232 KLHL15 KLHL21 LOC100507290 NSD2 NUCLEOLIN
PEX14 PLCH1 POLE POLE2 PPAN-P2RY11 PTPRD PTPRK PUM3 RBM28 RBM34 RPL14 RPL18 RPL18A RPL19 RPL26L1 RPL27 RPL3 RPL30 RPL32 RPL36 RPL4 RPL5 RPL6 RPL7A RPL8
RPLP0 RPLP2 RPS3A RPS8 RRP8 SDCBP SIPA1L2 TRO TUBA4A TUBB3 ZCCHC7 ZDBF2 ZNF184 ZNF354A ZNF644

Gene set: RPL28
